# Efna5

Organism: Mus musculus
Source: miEAA, miRTarBase mature

microRNAs (12):
mmu-miR-590-3p mmu-miR-669b-5p mmu-miR-744-5p mmu-miR-204-5p mmu-miR-5101 mmu-miR-543-3p mmu-miR-211-5p mmu-miR-762 mmu-miR-541-5p mmu-miR-149-5p mmu-miR-5098 mmu-miR-129-5p
